microRNA set: Otitis Media
Species: Homo sapiens
Database: miEAA, HMDD precursor

microRNAs (1):
- hsa-mir-146b
